Organism: Homo sapiens
Source: DisGeNET, all sources
Class: Disease or Syndrome

Score 0.3 or more (1):
- F2 (coagulation factor II, thrombin)

Score 0.1 to 0.3 (10):
AGA AKT1 KRIT1 FUCA1 GNAQ NEU1 PTEN PTPN11 PDCD10 CCM2

Disease: Skin Diseases, Vascular
UMLS: C0162819
